Isl1 (ISL1 transcription factor, LIM/homeodomain)
Mus musculus, TransmiR v3, ChIP-seq

Level 1: binding at a predicted promoter (98):
- mmu-mir-466f-4
- mmu-mir-151
- mmu-mir-216b
- mmu-mir-6990
- mmu-mir-7659
- mmu-mir-6987
- mmu-mir-6413
- mmu-mir-5106
- mmu-mir-106a
- mmu-mir-466j
- mmu-mir-8109
- mmu-mir-29c
- mmu-mir-5129
- mmu-mir-8120
- mmu-mir-7650
- mmu-mir-12201
- mmu-mir-18b
- mmu-mir-101c
- mmu-mir-7227
- mmu-mir-19b-2
- mmu-mir-29b-2
- mmu-mir-8107
- mmu-mir-290a
- mmu-mir-1895
- mmu-mir-3092
- mmu-mir-204
- mmu-mir-7216
- mmu-mir-3475
- mmu-mir-6930
- mmu-mir-6923
- mmu-mir-1192
- mmu-mir-3471-1
- mmu-mir-7061
- mmu-mir-101a
- mmu-mir-363
- mmu-mir-20b
- mmu-mir-7214
- mmu-mir-124-1
- mmu-mir-7019
- mmu-mir-7002
- mmu-mir-6236
- mmu-mir-293
- mmu-mir-3095
- mmu-mir-21c
- mmu-mir-688
- mmu-mir-6948
- mmu-mir-295
- mmu-mir-876
- mmu-mir-6928
- mmu-mir-7656
- mmu-mir-335
- mmu-mir-30e
- mmu-mir-7048
- mmu-mir-1962
- mmu-mir-330
- mmu-mir-5621
- mmu-mir-9-2
- mmu-mir-3081
- mmu-mir-3572
- mmu-mir-484
- mmu-mir-5620
- mmu-mir-873a
- mmu-mir-5113
- mmu-mir-762
- mmu-mir-3089
- mmu-mir-30c-1
- mmu-mir-1945
- mmu-mir-744
- mmu-mir-291b
- mmu-mir-1970c
- mmu-mir-6949
- mmu-mir-875
- mmu-mir-292a
- mmu-mir-3473b
- mmu-mir-6358
- mmu-mir-22
- mmu-mir-1970b
- mmu-mir-770
- mmu-mir-5615-2
- mmu-mir-124b
- mmu-mir-92a-2
- mmu-mir-130c
- mmu-mir-7b
- mmu-mir-676
- mmu-mir-6356
- mmu-mir-138-2
- mmu-mir-294
- mmu-mir-1843b
- mmu-mir-12191
- mmu-mir-6377
- mmu-mir-3078
- mmu-mir-6986
- mmu-mir-7658
- mmu-mir-599
- mmu-mir-3966
- mmu-mir-7681
- mmu-mir-1906-1
- mmu-mir-291a

Level 2: binding at a promoter supported by high-throughput data (46):
mmu-mir-103-2, mmu-mir-1198, mmu-mir-137, mmu-mir-140, mmu-mir-1960, mmu-mir-26b, mmu-mir-301a, mmu-mir-302a, mmu-mir-302b, mmu-mir-302c, mmu-mir-302d, mmu-mir-3075, mmu-mir-3084-1, mmu-mir-33, mmu-mir-3473a, mmu-mir-367, mmu-mir-383, mmu-mir-5617, mmu-mir-5619, mmu-mir-5623, mmu-mir-6898, mmu-mir-690, mmu-mir-6913, mmu-mir-6916, mmu-mir-6920,
mmu-mir-6927, mmu-mir-6929, mmu-mir-6944, mmu-mir-6975, mmu-mir-7000, mmu-mir-7008, mmu-mir-701, mmu-mir-7017, mmu-mir-7020, mmu-mir-7025, mmu-mir-7038, mmu-mir-707, mmu-mir-7073, mmu-mir-7089, mmu-mir-721, mmu-mir-7672, mmu-mir-7674, mmu-mir-8094, mmu-mir-8102, mmu-mir-8108, mmu-mir-879
